# nicotinamide nucleotide metabolic process (GO:0046496)

Organism: Caenorhabditis elegans
Source: WormEnrichr library GO Biological Process AutoRIF
Set type: genes linked to the term through PubMed papers that mention both

Genes (10):
cyn-2, daf-16, dve-1, emb-8, haf-1, hsp-6, K07C5.2, nnt-1, sir-2.1, xpa-1
